Organism: Homo sapiens
Source: Alliance of Genome Resources disease annotations
Evidence codes: IAGP association of genotype and phenotype; IDA direct assay; IEP expression pattern

Associated genes (5):
- AKR1C3 (aldo-keto reductase family 1 member C3): marker, IEP PMID:23196782
- CCNE2 (cyclin E2): implicated, IDA PMID:27431942
- CHD1 (chromodomain helicase DNA binding protein 1): implicated, IAGP PMID:22722839
- NUF2 (NUF2 component of NDC80 kinetochore complex): implicated, IDA PMID:28498618
- STAT5A (signal transducer and activator of transcription 5A): marker, IEP PMID:23660011

Disease: castration-resistant prostate carcinoma
A prostate carcinoma that is characterized by continued growth and spread despite the surgical removal of the testes or medical intervention to block androgen production.
Identifier: DOID:0080909
Synonyms: Androgen Independent Prostatic Cancer; androgen-independent prostatic cancers; Androgen-Independent Prostatic Neoplasm; Androgen Independent Prostatic Neoplasms; Androgen Insensitive Prostatic Cancer; Androgen-Insensitive Prostatic Cancers
Parent terms: is a prostate carcinoma
